Organism: Homo sapiens
Source: miEAA, GO Annotations indirect mature

microRNAs (75):
- hsa-miR-4756-5p
- hsa-miR-1-3p
- hsa-miR-6133
- hsa-miR-6511a-5p
- hsa-miR-7853-5p
- hsa-miR-6079
- hsa-miR-4453
- hsa-miR-877-3p
- hsa-miR-9-5p
- hsa-miR-580-3p
- hsa-miR-3150b-3p
- hsa-miR-943
- hsa-miR-5007-5p
- hsa-miR-363-3p
- hsa-miR-329-3p
- hsa-miR-23a-3p
- hsa-miR-6130
- hsa-miR-205-5p
- hsa-miR-6858-5p
- hsa-miR-1910-3p
- hsa-miR-137-3p
- hsa-miR-367-3p
- hsa-miR-4276
- hsa-miR-6857-3p
- hsa-miR-6127
- hsa-miR-4789-3p
- hsa-miR-3612
- hsa-miR-6129
- hsa-miR-362-3p
- hsa-miR-603
- hsa-miR-607
- hsa-miR-32-5p
- hsa-miR-4499
- hsa-miR-3941
- hsa-miR-8485
- hsa-miR-6797-5p
- hsa-miR-4779
- hsa-miR-4538
- hsa-miR-1827
- hsa-miR-186-5p
- hsa-miR-155-5p
- hsa-miR-4784
- hsa-miR-92b-3p
- hsa-miR-646
- hsa-miR-151a-3p
- hsa-miR-4739
- hsa-miR-375-3p
- hsa-miR-27b-5p
- hsa-miR-3118
- hsa-miR-4766-5p
- hsa-miR-539-5p
- hsa-miR-105-5p
- hsa-miR-5197-5p
- hsa-miR-335-5p
- hsa-miR-15b-5p
- hsa-miR-16-5p
- hsa-miR-548as-3p
- hsa-miR-1321
- hsa-miR-92a-3p
- hsa-miR-4510
- hsa-miR-3140-5p
- hsa-miR-4689
- hsa-miR-3614-3p
- hsa-miR-3671
- hsa-miR-1249-5p
- hsa-miR-25-3p
- hsa-miR-5190
- hsa-miR-33a-5p
- hsa-miR-134-5p
- hsa-let-7b-5p
- hsa-miR-423-5p
- hsa-miR-650
- hsa-miR-4729
- hsa-miR-96-5p
- hsa-miR-765

microRNA set: import across plasma membrane (GO:0098739)
